# cell cycle G1/S phase transition

Organism: Homo sapiens
Source: miEAA, miRPathDB GO Biological process mature

microRNAs (108):
hsa-let-7a-3p hsa-let-7a-5p hsa-let-7b-5p hsa-let-7c-5p hsa-miR-1-3p hsa-miR-1-5p hsa-miR-100-5p hsa-miR-103a-3p hsa-miR-106a-5p hsa-miR-106b-5p hsa-miR-107 hsa-miR-10b-5p hsa-miR-124-3p hsa-miR-125a-5p hsa-miR-125b-5p hsa-miR-126-3p hsa-miR-130a-3p hsa-miR-130b-3p hsa-miR-135a-5p hsa-miR-138-5p hsa-miR-141-3p hsa-miR-144-5p hsa-miR-145-5p hsa-miR-148a-3p hsa-miR-152-3p
hsa-miR-153-3p hsa-miR-155-3p hsa-miR-155-5p hsa-miR-15a-5p hsa-miR-15b-5p hsa-miR-16-1-3p hsa-miR-16-5p hsa-miR-17-5p hsa-miR-181b-5p hsa-miR-182-5p hsa-miR-184 hsa-miR-185-5p hsa-miR-18a-3p hsa-miR-18a-5p hsa-miR-191-5p hsa-miR-192-5p hsa-miR-193b-3p hsa-miR-195-5p hsa-miR-196b-5p hsa-miR-19a-3p hsa-miR-19b-3p hsa-miR-200a-3p hsa-miR-200b-3p hsa-miR-200c-3p hsa-miR-202-3p
hsa-miR-203a-5p hsa-miR-206 hsa-miR-20a-5p hsa-miR-20b-5p hsa-miR-21-5p hsa-miR-212-3p hsa-miR-215-5p hsa-miR-223-3p hsa-miR-24-3p hsa-miR-25-3p hsa-miR-26a-5p hsa-miR-26b-5p hsa-miR-27a-3p hsa-miR-27b-3p hsa-miR-29a-3p hsa-miR-29b-3p hsa-miR-29c-3p hsa-miR-300 hsa-miR-301a-5p hsa-miR-301b-3p hsa-miR-30a-5p hsa-miR-34a-3p hsa-miR-34a-5p hsa-miR-34b-5p hsa-miR-34c-5p
hsa-miR-3617-5p hsa-miR-3659 hsa-miR-365a-3p hsa-miR-376c-3p hsa-miR-424-5p hsa-miR-429 hsa-miR-4295 hsa-miR-4325 hsa-miR-449a hsa-miR-451a hsa-miR-4524a-5p hsa-miR-4524b-5p hsa-miR-454-3p hsa-miR-4761-3p hsa-miR-4790-5p hsa-miR-492 hsa-miR-494-3p hsa-miR-497-5p hsa-miR-503-5p hsa-miR-518c-3p hsa-miR-5192 hsa-miR-574-3p hsa-miR-615-3p hsa-miR-641 hsa-miR-646
hsa-miR-6838-5p hsa-miR-7-5p hsa-miR-708-5p hsa-miR-92a-3p hsa-miR-93-5p hsa-miR-935 hsa-miR-98-5p hsa-miR-99a-5p
